Compound: PD230160
Species: Homo sapiens
Database: Probes & Drugs

Targets (8):
- SMN1 (survival of motor neuron 1, telomeric): biochemical pActivity 4.8
- RAB9A (RAB9A, member RAS oncogene family): biochemical pActivity 5.45
- NPC1 (NPC intracellular cholesterol transporter 1): biochemical pActivity 5.55
- ALDH1A1 (aldehyde dehydrogenase 1 family member A1): biochemical pActivity 4.4
- KDM4E (lysine demethylase 4E): biochemical pActivity 4.5
- MAPT (microtubule associated protein tau): biochemical pActivity 4.6
- HTT (huntingtin): biochemical pActivity 8.3
- FTL (ferritin light chain): biochemical pActivity 4.55
